# non-suppressor of variegation

Organism: Drosophila melanogaster
Source: FlyBase phenotype annotations (phenotypic class, or the anatomical structure affected)
Aspect: phenotypic class

Genotype g1 is a non-suppressor of variegation of the phenotype due to genotype g2 if, and only if, g2 has a variegated phenotype and the degree of variegation caused by g1g2 is not less than that caused by g2 alone.

Genes whose perturbation gives this phenotype (6):
- vas (vasa): vas<AS> PMID:19584931
- Su(var)3-9 (Suppressor of variegation 3-9): Su(var)3-9<6> PMID:21468237
- CTCF (CTCF): CTCF<30> PMID:20673338
- p38a (p38a MAP kinase): p38a<1> PMID:21703449
- Hmt4-20 (Histone methyltransferase 4-20): Hmt4-20<BG00814> PMID:18493056
- loqs (loquacious): loqs<KO> PMID:19948966

Identifier: FBcv:0000382
Parent terms: is a phenotype
